# G0 and Early G1

Organism: Homo sapiens
Source: miEAA, miRPathDB Reactome mature

microRNAs (23):
- hsa-miR-135a-5p
- hsa-miR-138-5p
- hsa-miR-144-5p
- hsa-miR-148a-3p
- hsa-miR-193b-3p
- hsa-miR-205-5p
- hsa-miR-212-3p
- hsa-miR-22-3p
- hsa-miR-223-3p
- hsa-miR-24-3p
- hsa-miR-29a-3p
- hsa-miR-323a-3p
- hsa-miR-34a-5p
- hsa-miR-34b-5p
- hsa-miR-449a
- hsa-miR-449b-5p
- hsa-miR-503-5p
- hsa-miR-524-5p
- hsa-miR-556-3p
- hsa-miR-5693
- hsa-miR-622
- hsa-miR-675-5p
- hsa-miR-92a-3p
